Set: GATA2
Species: Homo sapiens
Database: Harmonizome dataset TRANSFAC Curated Transcription Factor Targets
Description: GATA binding protein 2. This gene encodes a member of the GATA family of zinc-finger transcription factors that are named for the consensus nucleotide sequence they bind in the promoter regions of target genes. The encoded protein plays an essential role in regulating transcription of genes involved in the development and proliferation of hematopoietic and endocrine cell lineages. Alternative splicing results in multiple transcript variants.[provided by RefSeq, Mar 2009] (NCBI Entrez Gene Database, 2624)
Link: http://www.ncbi.nlm.nih.gov/gene/2624
Set type: transcription factor
Association: target gene-transcription factor associations from low-throughput or high-throughput transcription factor functional studies
Measurement: association by data aggregation

Genes (102):
ABCB6, ABHD8, ACTN1, AMOT, ANGPT1, ATXN7L2, BLCAP, CAPZA1, CDC27, CNNM1, CNOT3, CRMP1, CYP26A1, DNAJB5, DNAJC27, DPF3, DPH5, DPYSL2, EIF4G1, FAM131A, FBXW11, FKBP2, FOXA2, FOXA3, GATA3,
GNAS, GPBP1, GREM1, GRID2, GRIK2, HDAC3, HNRNPL, HOXA10, HOXB6, HS6ST3, KCNB2, KLHL5, KPNB1, KRIT1, LHX6, LMO3, LRP1, MAML3, MCTS1, MFF, MPV17, NCDN, NELFB, NEURL1, NFIA,
NXPH3, OAZ2, PAFAH1B1, PCYT2, PDGFRA, PDLIM4, PHF6, PHOX2B, PLXNC1, POLD4, POU3F1, PPOX, PPP2R2A, PRKD2, PTK7, RAB34, RAB3C, RBMS2, RBMS3, RELL2, REPS2, RPL8, SALL1, SHQ1, SLC39A5,
SLC8A3, SP3, SP7, SPEG, SPOP, SRRM1, SRSF2, ST7L, SYMPK, SYN1, SYNCRIP, TCF7L1, TFAP2D, TMEM196, TRA2A, TRIOBP, TTBK2, TUBA1B, UBE2H, UBTF, UBXN10, VASP, VEZF1, WNT5A, YWHAE,
ZNF335, ZNRF2
